Set: Mitochondrial Cardiomyopathy
Species: Homo sapiens
Database: Harmonizome dataset DisGeNET Gene-Disease Associations
Link: https://www.disgenet.org/browser/0/1/0/C3532239
Set type: disease
Association: gene-disease associations curated from genetic association studies
Measurement: genetic association by data aggregation from genome-wide association and other genetic association studies

Genes (22):
- A1CF (APOBEC1 complementation factor)
- AARS2 (alanyl-tRNA synthetase 2, mitochondrial)
- ASIP (agouti signaling protein)
- ASPA (aspartoacylase)
- ASPM (assembly factor for spindle microtubules)
- ATG5 (autophagy related 5)
- C3 (complement C3)
- CLPP (caseinolytic mitochondrial matrix peptidase proteolytic subunit)
- COA5 (cytochrome c oxidase assembly factor 5)
- DARS2 (aspartyl-tRNA synthetase 2, mitochondrial)
- GATB (glutamyl-tRNA amidotransferase subunit B)
- GATC (glutamyl-tRNA amidotransferase subunit C)
- MRPL3 (mitochondrial ribosomal protein L3)
- MT-ATP6 (mitochondrially encoded ATP synthase 6)
- MT-ND5 (mitochondrially encoded NADH dehydrogenase 5)
- OPA1 (OPA1 mitochondrial dynamin like GTPase)
- QRSL1 (glutaminyl-tRNA amidotransferase subunit QRSL1)
- ROPN1L (rhophilin associated tail protein 1 like)
- ROS1 (ROS proto-oncogene 1, receptor tyrosine kinase)
- TFAM (transcription factor A, mitochondrial)
- TUFM (Tu translation elongation factor, mitochondrial)
- VARS2 (valyl-tRNA synthetase 2, mitochondrial)
